microRNA set: GO0060686 negative regulation of prostatic bud formation
Species: Mus musculus
Database: miEAA, miRWalk GO mature

microRNAs (3):
- mmu-miR-106b-5p
- mmu-miR-17-5p
- mmu-miR-20a-5p
